Signature: Colon_VanErk04_15genes
Species: Homo sapiens
Database: GeneSigDB
Description: Table 3. Early response genes in Caco-2 cells after exposure to curcumin.
Tissue: Colon
Study organism: Human
Platform: Custom cDNA Array
Source paper: PMID 15140256, Table31

Genes (11):
EGR1, AKR1C1, NR2F1, ITGAE, NR4A1, POLR1C, CYP1A1, MTF1, FOSB, SLC7A5, PLCB2
